NRF1 human tf ARCHS4 coexpression
Homo sapiens, Enrichr library ARCHS4 TFs Coexp

Set type: genes whose expression correlates most with the named gene across public RNA-seq samples
Resource: http://amp.pharm.mssm.edu/archs4

Genes (299):
GMIP CPA5 PHB1P20 CENPCP1 ST13P3 STX18 EFTUD2 TRMO RP11-717K11.2 HCST ARHGAP25 TOPBP1 PIK3CD MRPL35 RP1-261D10.1 TPT1P14 WBP1L RACGAP1 POLR1A PWWP2B ENTR1 KIF22 KANSL1 QTRT2 EXOSC3P1
HDAC9 AL672296.1 RP11-613H2.2 HNRNPA1P57 NACAP5 ST13P4 CENPC MAP2K7 BTG1 HMGB2 WASF4P PTRH2 CAAP1 CCNF NACA NUP62 KIF15 RPL5P26 MTND5P16 CTD-2207O23.3 MS4A6A PTMAP5 BCAS2 HNRNPA1P11 NPM1P38
CH507-9B2.9 RP11-248E9.7 SIRT7 SF3A3 RP11-507K13.4 HNRNPDP1 TIPIN NLRC3 AC008155.1 ARHGAP45 TMEM200B POLR2B HNRNPA1P46 RGL4 CYTH4 SSRP1 PACSIN2 EFHD2 KLRF2 HNRNPA1P62 CTB-133G6.1 GLCCI1 APBA3 NOM1 RP3-437C15.1
SNRPGP2 UBR7 IKZF1 FGF18 HNRNPA3P8 HNRNPH1P3 VDAC2P1 CYCSP35 SNX2 ST13P5 DNAJB1P1 HAUS3 RP11-465N4.2 AP1S1 DDX18 TADA3 PDCD10 FDPSP5 LAP3P2 UBE2G2 PIGC ARMC10P1 KRTAP4-16 RP11-570G20.1 HSPA8P14
BCLAF1P1 NAA15 GOLGA7 GAB4 RP11-807C20.2 FCGR3A SNRNP48 HMGB2P1 PHB1P7 RILPL2 AC079834.1 HNRNPA1P66 CTD-2022H16.3 AC104534.3 CSK ACADSB AGBL3 ARHGAP27 ANKRD31 DECR1 HNRNPA1P52 NUP88 OR51I1 NPM1P27 CLDN15
AC093107.7 HNRNPA1P69 HNRNPA3P15 POLQ HNRNPA1P38 TUBD1 HNRNPA1P25 MED14 RPL31P63 DUSP11 RP11-166B2.1 HSPD1P5 RP11-153M3.1 RP11-690G19.4 RPL7AP31 HNRNPA1P63 SETP8 YBX1P1 PPP6R1 RBM6 AC007318.5 MTHFSD IPO7P1 LCP1 RP11-350E12.5
VEZF1 HSP90AB2P HNRNPA1P27 THAP9 AC241585.1 BCLAF1P2 RP11-173G21.1 MBOAT1 AC005014.5 RP11-447H19.3 ZNF335 OR1R1 CHMP4BP1 TAPBP RP11-134K13.2 BRD7P4 RPS23P2 MYBL1 IPO7P2 HSPE1P7 ERP27 HNRNPA1P53 RP11-212D19.4 FOXI2 TRGV10
ARHGAP30 RHOH TIPE1 DDX31 EEF1GP7 ARRB2 RP11-762H8.2 YTHDC1 SERBP1P1 RP11-492D6.3 RP1-232L24.2 TAGAP RP11-700P18.1 HNRNPA1P67 RP4-791C19.1 CSNK2A3 RP1-21O18.3 SNX29P2 TSLIG2 USP9YP3 CARD16 RP11-488L18.1 DNAJB12 ATG4A ATP5PBP6
RP13-580B18.1 CCN6 TBC1D3L PPAN LTO1 MTND5P9 LYAR BYSL ANKRD13C-DT ARSG SERBP1P5 CCDC88B CTSC DRC2 RANP8 MCM9 ST13P19 GTF2F1 HSPD1P9 AC009120.8 ARRB1 CHDH ARF3 RMI2 MDC1
NPAT DYRK3 TUBE1 HSPD1P2 CCDC174 KIF18A PGAM1P2 SERBP1P6 NPM1P32 FDPSP1 NPM1P24 CD6 HNRNPA1P28 PARN FDPSP2 RP11-334A14.2 RP1-164F3.8 RBM12 RPSAP67 TASP1 BCLAF1 SF3A1 TM7SF3 TBCD MAP3K14
FKBP5 NSMCE1 RASSF5 PLK1 AC016292.3 OGFOD3 MCM7 FAM193A RP11-766H1.1 HSPA8P18 PIK3R5 SENP3-EIF4A1 PRKAR1AP1 MRPL50P2 CTD-2017C7.3 RP11-419L20.2 NANOGP4 AL928654.7 HSPE1P11 GPATCH4 RP11-548K23.11 FMNL1 ATP5PDP1 HNRNPA1P20 ZNF775
LDB1 S1PR1 AURKB RPL23P4 FGD3 ST13P6 CTD-2313D3.1 RCOR1 SETP22 RP11-89K11.1 TMEM232 ZFY FGFBP2 CDK2AP2P2 HNRNPA1P5 RNF166 HSPD1P1 HNRNPA1P16 RP11-546B8.3 ARPIN SHPK HTR7 RP11-667K14.8 ST13P11
